Organism: Bos taurus
Source: Gene Ontology annotations
Aspect: biological process
Evidence codes: IEA electronic annotation

Genes annotated directly (3):
- EDN1 (endothelin 1): involved in, IEA
- EDNRA (endothelin receptor type A): involved in, IEA
- SLC1A1 (solute carrier family 1 member 1): involved in, IEA

GO term: response to amphetamine
Any process that results in a change in state or activity of a cell or an organism (in terms of movement, secretion, enzyme production, gene expression, etc.) as a result of an amphetamine stimulus. Amphetamines consist of a group of compounds related to alpha-methylphenethylamine.
Identifier: GO:0001975
Parent terms: is a response to amine
